# surfactant metabolism dysfunction, pulmonary, 2

Organism: Homo sapiens
Source: GenCC gene-disease validity submissions

Genes (1):
- SFTPC (surfactant protein C): strong (autosomal dominant, Genomics England PanelApp); strong (autosomal dominant, Labcorp Genetics (formerly Invitae)) PMID:12519727 PMID:19443464; definitive (autosomal dominant, Laboratory for Molecular Medicine); strong (autosomal dominant, PanelApp Australia) PMID:11207353 PMID:11893657

Identifier: MONDO:0024465
